Set: PMC4338795-peerj-03-778-s002.docx-0-ABL1 ABL1
Species: Homo sapiens
Database: Enrichr library Rummagene kinases
Study: PMC4338795
Set type: gene sets mined from supplementary tables of open-access papers
Resource: https://rummagene.com/

Genes (39):
- ABL2 (ABL proto-oncogene 2, non-receptor tyrosine kinase)
- ACTA2 (actin alpha 2, smooth muscle)
- ACTBL2 (actin beta like 2)
- ACTG1 (actin gamma 1)
- ACTG2 (actin gamma 2, smooth muscle)
- ACTR2 (actin related protein 2)
- AKAP8 (A-kinase anchoring protein 8)
- AKT2 (AKT serine/threonine kinase 2)
- ANKS4B (ankyrin repeat and sterile alpha motif domain containing 4B)
- ARPC1B (actin related protein 2/3 complex subunit 1B)
- ARPC2 (actin related protein 2/3 complex subunit 2)
- ARPC4 (actin related protein 2/3 complex subunit 4)
- ARPC5 (actin related protein 2/3 complex subunit 5)
- ATP5MG (ATP synthase membrane subunit g)
- ATP5MGL (ATP synthase membrane subunit g like)
- AURKC (aurora kinase C)
- BAG1 (BAG cochaperone 1)
- CALM1 (calmodulin 1)
- CALM2 (calmodulin 2)
- CALM3 (calmodulin 3)
- CAMK1D (calcium/calmodulin dependent protein kinase ID)
- CAPZA1 (capping actin protein of muscle Z-line subunit alpha 1)
- CAPZA2 (capping actin protein of muscle Z-line subunit alpha 2)
- CAPZB (capping actin protein of muscle Z-line subunit beta)
- CASP8 (caspase 8)
- CCDC43 (coiled-coil domain containing 43)
- CCL21 (C-C motif chemokine ligand 21)
- CD2BP2 (CD2 cytoplasmic tail binding protein 2)
- CDC25A (cell division cycle 25A)
- CDC42EP3 (CDC42 effector protein 3)
- CEP72 (centrosomal protein 72)
- CFAP20 (cilia and flagella associated protein 20)
- CHERP (calcium homeostasis endoplasmic reticulum protein)
- CLTC (clathrin heavy chain)
- CMAS (cytidine monophosphate N-acetylneuraminic acid synthetase)
- CSE1L (chromosome segregation 1 like)
- MPC2 (mitochondrial pyruvate carrier 2)
- MRNIP (MRN complex interacting protein)
- RBIS (ribosomal biogenesis factor)
